# Memory T cell, Liver

Organism: Homo sapiens
Source: CellMarker 2.0
Tissue: Liver
Condition: normal

Marker genes (2):
- CD3: experiment (PMID 29117436)
- CD45RO: experiment (PMID 29117436)

Cell Ontology: CL:0000813
Papers: Isolation, Cryopreservation, and Immunophenotyping of Human Peripheral Blood Mononuclear Cells. Current protocols in toxicology 2017 (PMID 29117436)
